# MP_DECREASED_NEURONAL_PRECURSOR_CELL_NUMBER

Organism: Mus musculus
Source: MSigDB 2026.2.Mm, Mammalian Phenotype Ontology

reduced number of the neuroblast embryonic cells that develop into nerve cells or neurons

Members (38):
- Aspm (abnormal spindle microtubule assembly)
- Cckar (cholecystokinin A receptor)
- Cep55 (centrosomal protein 55)
- Cep63 (centrosomal protein 63)
- Chmp1a (charged multivesicular body protein 1A)
- Cntf (ciliary neurotrophic factor)
- Csmd3 (CUB and Sushi multiple domains 3)
- Dagla (diacylglycerol lipase, alpha)
- Dll1 (delta like canonical Notch ligand 1)
- Dmrta2 (doublesex and mab-3 related transcription factor like family A2)
- Elp2 (elongator acetyltransferase complex subunit 2)
- Erbb2 (erb-b2 receptor tyrosine kinase 2)
- Fst (follistatin)
- Gas1 (growth arrest specific 1)
- Jag1 (jagged 1)
- Katnb1 (katanin p80 (WD40-containing) subunit B 1)
- Kif20b (kinesin family member 20B)
- Lmx1b (LIM homeobox transcription factor 1 beta)
- Neil3 (nei like 3 (E. coli))
- Nes (nestin)
- Neurog2 (neurogenin 2)
- Nkx2-9 (NK2 homeobox 9)
- Npy1r (neuropeptide Y receptor Y1)
- Npy2r (neuropeptide Y receptor Y2)
- Phox2b (paired-like homeobox 2b)
- Pqbp1 (polyglutamine binding protein 1)
- Psen1 (presenilin 1)
- Ptbp2 (polypyrimidine tract binding protein 2)
- Ptf1a (pancreas specific transcription factor, 1a)
- Rbfox3 (RNA binding protein, fox-1 homolog (C. elegans) 3)
- Slk (STE20-like kinase)
- Smo (smoothened, frizzled class receptor)
- Srrm4 (serine/arginine repetitive matrix 4)
- Trp53 (transformation related protein 53)
- Vit (vitrin)
- Wdfy3 (WD repeat and FYVE domain containing 3)
- Wdr62 (WD repeat domain 62)
- Zfp521 (zinc finger protein 521)

Exact source: MP:0004981
